Organism: Homo sapiens
Source: Enrichr library Jensen DISEASES
Set type: genes associated with a disease
Resource: http://diseases.jensenlab.org/

Genes (18):
AMBN, COL1A2, DLX2, DLX3, ENAM, GALNT3, IBSP, MEP1A, MEP1B, MEPE, MMP20, MMP25, MSX1, NOTUM, PAX9, SMOC2, SSUH2, VPS4B

Gene list: Dentin dysplasia
